# AZACITIDINE

Organism: Homo sapiens
Source: Harmonizome dataset DGIdb Drug Targets 2026
Set type: drug
Association: protein-drug associations by data aggregation and curation
Measurement: association by data aggregation

Genes (40):
TRIT1, TAGLN, CD247, GATA2, CDA, IL11, TET2, DNMT1, XRCC1, LIF, PTPN11, DNMT3A, AFP, GGT1, TG, MGMT, MTHFR, CBL, PLAU, FLT3, TYMS, IDH2, GSTP1, HBB, MYC,
ABL1, IDH1, THPO, RORC, TP53, KRAS, NRAS, HTT, NR3C1, SMAD3, ATAD5, ALDH1A1, GMNN, NFE2L2, AR

Link: https://dgidb.org/results?searchType=drug&searchTerms=AZACITIDINE
